GO term: protein neddylation
Species: Candida tropicalis MYA-3404
Database: Gene Ontology annotations
Description: Covalent attachment of the ubiquitin-like protein NEDD8 (RUB1) to another protein.
Identifier: GO:0045116
Synonyms: RUB1-protein conjugation
Parent terms: is a protein modification by small protein conjugation
Aspect: biological process
Evidence codes: IEA electronic annotation

Genes annotated directly (2):
- CTRG_02993 (NEDD8-activating protein): acts upstream of or within, IEA
- RUB1 (NEDD8 family protein): acts upstream of or within, IEA
